Organism: Sus scrofa
Source: Gene Ontology annotations
Aspect: cellular component
Evidence codes: IEA electronic annotation

Genes annotated directly (2):
- ERBB3 (erb-b2 receptor tyrosine kinase 3): part of, IEA
- ERBB2 (erb-b2 receptor tyrosine kinase 2): part of, IEA

GO term: ERBB3:ERBB2 complex
A heterodimeric complex between the tyrosine kinase receptor ERBB2 and a ligand-activated receptor ERBB3. ERBB2, which does not bind any known ligand, is activated through formation of a heterodimer with another ligand-activated ERBB family member such as ERBB3.
Identifier: GO:0038143
Parent terms: is a plasma membrane signaling receptor complex
